regulation of cell death (GO:0010941)
Caenorhabditis elegans, WormEnrichr library GO Biological Process AutoRIF

Set type: genes linked to the term through PubMed papers that mention both

Genes (45):
hlh-30, pha-4, brap-2, spp-1, sepa-1, brc-1, abf-3, lys-7, nhr-62, skn-1, pmk-1, vit-1, oxi-1, pgl-3, pdr-1, sek-1, mec-4, ced-10, nprl-2, dlk-1, age-1, fog-1, dkf-1, pgl-1, cpb-1,
let-363, daf-16, sbp-1, lgg-1, epg-7, dbl-1, rab-5, hsp-16.2, mxl-2, pgrn-1, cpb-3, ins-18, sod-3, nsy-1, sqst-1, vit-5, epg-2, atfs-1, anmt-1, rsks-1
